Organism: Bos taurus
Source: Gene Ontology annotations
Aspect: molecular function
Evidence codes: EXP inferred from experiment; IBA biological aspect of ancestor; IDA direct assay; IEA electronic annotation; ISS sequence or structural similarity

Genes annotated directly (2):
- CYB561 (cytochrome b561): enables, IDA PMID:1623014; EXP PMID:18501187; EXP PMID:3597367; IBA
- CYB561D2 (cytochrome b561 family member D2): enables, ISS; IBA; IEA

GO term: transmembrane monodehydroascorbate reductase activity
Oxidation of monodehydroascorbate outside of a membrane coupled to the reduction of L-ascorbate to monodehydro-L-ascorbate radical on the inner side of a membrane. Electrons get transferred across the membrane during the reaction.
Identifier: GO:0140575
Parent terms: is a oxidoreductase activity
